spermine transmembrane transport
Aspergillus nidulans FGSC A4, Gene Ontology annotations

The process in which spermine is transported across a membrane.

Identifier: GO:1903710
Parent terms: is a spermine transport; is a polyamine transmembrane transport
Aspect: biological process
Evidence codes: IEA electronic annotation

Genes annotated directly (1):
- ANIA_08993 (uncharacterized protein): involved in, IEA
